Organism: Homo sapiens
Source: CellMarker 2.0
Tissue: Synovium
Condition: normal

Marker genes (1):
- FUT4 (fucosyltransferase 4): reported as CD15; review (PMID 33746955)

Cell type: Neutrophil, Synovium
Cell Ontology: CL:0000775
Papers: IL-12p40/IL-23p40 Blockade With Ustekinumab Decreases the Synovial Inflammatory Infiltrate Through Modulation of Multiple Signaling Pathways Including MAPK-ERK and Wnt. Frontiers in immunology 2021 (PMID 33746955)
